Organism: Drosophila melanogaster
Source: FlyBase phenotype annotations (phenotypic class, or the anatomical structure affected)

Genes whose perturbation gives this phenotype (2):
- Pcl (Polycomblike): Pcl<1> PMID:6813190; Pcl<3> PMID:6813190
- ph-d (polyhomeotic distal): ph-d<2> (heat sensitive) PMID:3920476; ph-d<1> PMID:3920476; ph-d<4> PMID:3920476

Phenotype: mesothoracic leg anterior compartment
The anterior compartment of the adult mesothoracic leg.
Identifier: FBbt:00111610
Parent terms: is a leg anterior compartment; part of mesothoracic leg
